KYSE520
Homo sapiens, Harmonizome dataset DepMap CRISPR Gene Dependency

Esophageal Squamous Cell Carcinoma cell line (Cancer Dependency Map)

Link: https://depmap.org/portal/cell_line/ACH-000637
Set type: cell line
Association: gene-cell line associations by sensitivity of cell line to gene knockdown
Measurement: relative cell proliferation

Genes (193):
QPRT APOBR SPN SULT1A2 C16orf54 LAT IL27 DOC2A HCN1 SEZ6L2 ITGAL PYDC1 MCM8 NIM1K MYL11 MCM9 C11orf87 COX6A2 PRSS36 TRIM72 AHSP PRR14 BCKDK ITGAX GABRB1
FKBP9 ITGAD ATP2A1 SBK1 SLC22A6 RESP18 ZNF843 RABEP2 GDPD3 FGF10 SSTR2 ZNF764 ZNF646 ICOSLG LCE2D ACOD1 POM121L12 CCL25 ADAMTS20 GABRA4 ARHGAP9 ACTL9 OR2W3 C7 TAOK2
GRM3 KIF19 STX1B DCTPP1 PSG2 TMEM219 TSPEAR GSG1L BCL7C JAML HDGFL1 ITGAM CWH43 IL21R NUPR1 MEOX1 OR13C8 STAC3 ABI3 FIMP1 DRICH1 TMEM119 EDNRB CD19 DRD2
IQCF6 OR13C5 MMP14 TRPM2 CFAP119 MROH2B GRIK4 ZNF688 ITGB2 ZNF768 OR5H14 SCN4A ALX4 PRSS8 GAL3ST1 ZNF668 PODN CYP27A1 HROB KLHL33 ADRA2C ZNF629 MAZ DPEP2 CHST6
OR1A1 C1QL2 KRT15 FABP1 ZNF70 FBXL19 CCL28 VKORC1 FRG2C SAXO4 SLC22A11 TMEM233 GPRC5C ZNF20 SMPD3 MARCO RAB20 OR2AE1 SLC10A4 CHST5 HSD3B7 UBE2G2 STK32A TBX6 KRT6B
PSG8 MAPK3 HIRIP3 MBD6 KIF22 TUBA3E TEC DOK1 TPPP2 SCEL EBPL CHDH FAM222A LGALS7 PSG3 ITGB1 ZNF697 LDHD C6 CYP4A11 SCN4B TMEM37 CACNA1A DCAF8L1 NRN1L
KCNJ2 ITPRIPL1 YPEL3 P2RY6 SLC43A1 MT1F DDIT3 CDK3 GLI1 ST3GAL5 SFRP1 CES4A SERPINE2 FMNL1 DAO HYDIN MT1A PRR9 AOC3 NPBWR2 MS4A8 GPR17 ASCL4 MYO16 MVP
SLC22A25 NRXN2 COXFA4L2 FUS UBB RUSF1 BMPR1A OR10Q1 B3GNT7 EDDM3A TBX21 ATP11A GUCY1A2 GK2 PCARE KIF1A SLC25A5 IQCF3
